Organism: Homo sapiens
Source: miEAA, Cellular miRNAome Highly expressed mature

microRNAs (7):
hsa-miR-22-3p, hsa-miR-92a-3p, hsa-miR-100-5p, hsa-miR-21-5p, hsa-let-7a-5p, hsa-miR-127-3p, hsa-miR-222-3p

microRNA set: Highly expressed in Fibroblast periodontal fetal
